glycogen biosynthetic process (GO:0005978)
Danio rerio, FishEnrichr library GO Biological Process GeneRIF Predicted zscore

Set type: genes predicted for the term from their co-expression with genes already linked to it

Genes (89):
ackr3b, acvrl1, adgra2, aqp8a.1, bag3, bmp10, cav1, ccdc80, cdh2, cdh5, creb3l2, crip2, crispld2, cxcl18b, cyp26b1, ddit3, dll4, dpt, dusp6, ednraa, egfl7, egfra, egr1, epas1b, esama,
fermt2, fgfr2, flt1, flt4, fosab, fosl2, foxc1b, foxo4, frem1b, gas6, gna12a, hapln1a, heg1, hes1, hspg2, igf2b, igfbp6b, il4r.1, il6st, itgb1a, jam3b, jun, kank3, kdm6ba, kdr,
kdrl, klf6a, ldb2a, loxl3b, ltbp3, lzts2a, macf1a, mcamb, mdka, mical2a, mmp14b, mmp2, msna, myh10, myo18ab, myo1cb, notch1b, pdgfrb, plod1a, ptgs2a, rhoua, robo4, sdc4, serpine1, socs3a,
sox18, sox7, spry4, sptan1, tbx2b, tcf21, tgfb2, tgfb3, tie1, tmem88a, trpv4, vegfaa, zbtb4, zeb1b
